pulmonary valve formation
Macaca mulatta, Gene Ontology annotations

The developmental process pertaining to the initial formation of the pulmonary valve from unspecified parts. This process begins with the specific processes that contribute to the appearance of the discrete structure and ends when the structural rudiment is recognizable.

Identifier: GO:0003193
Parent terms: is a heart valve formation; part of pulmonary valve morphogenesis
Aspect: biological process
Evidence codes: IEA electronic annotation

Genes annotated directly (2):
- TBX20 (T-box transcription factor 20): involved in, IEA
- GJA5 (gap junction protein alpha 5): involved in, IEA
